Organism: Rattus norvegicus
Source: miEAA, GO Annotations indirect mature

microRNAs (3):
rno-miR-132-3p rno-miR-212-3p rno-miR-23b-5p

microRNA set: response to water-immersion restraint stress (GO:1990785)
